# Cochlear Hair Cell Stereocilia Proteins Mutations (Congenital Deafness)

Organism: Homo sapiens
Source: Enrichr library Elsevier Pathway Collection
Set type: genes taking part in a curated pathway
Resource: http://www.transgene.ru/disease-pathways/

Genes (36):
MYO15A, MYO7A, OTOA, CDH23, MYO3A, EZR, MYO6, MSN, WHRN, CIB2, PTPRQ, CEACAM16, EPS8, MARVELD2, DIAPH1, TJP2, TECTB, STRC, TPRN, ACTG1, OTOG, CDC42, ESPN, PCDH15, MYO1C,
RDX, MYO1F, MYH14, HOMER2, TECTA, TRIOBP, CLIC5, MYO1A, MYH9, SLC26A5, CLDN14
